GO term: positive regulation of iron-sulfur cluster assembly
Species: Mus musculus
Database: Gene Ontology annotations
Description: Any process that activates or increases the frequency, rate or extent of iron-sulfur cluster assembly.
Identifier: GO:1903331
Synonyms: positive regulation of iron-sulphur cluster assembly; up regulation of iron-sulfur cluster assembly; up regulation of iron-sulphur cluster assembly; up-regulation of iron-sulfur cluster assembly; up-regulation of iron-sulphur cluster assembly; upregulation of iron-sulfur cluster assembly
Parent terms: is a positive regulation of cellular component organization; is a regulation of iron-sulfur cluster assembly
Regulates: positively regulates iron-sulfur cluster assembly
Aspect: biological process
Evidence codes: IEA electronic annotation; IMP mutant phenotype; ISO sequence orthology; ISS sequence or structural similarity

Genes annotated directly (1):
- Abcb7 (ATP-binding cassette, sub-family B member 7): involved in, IMP PMID:16467350; ISS; IEA; ISO
